Organism: Homo sapiens
Source: miEAA, NPInter mature

microRNAs (1):
- hsa-miR-186-3p

microRNA set: NCAPD3
